Organism: Homo sapiens
Source: Harmonizome dataset KEGG Pathways
Set type: pathway
Association: protein-pathway associations from curated pathways
Measurement: association by literature curation

Genes (54):
AKR1C4 AKR1D1 ARSD ARSL BUD23 CARM1 CYP11B1 CYP11B2 CYP19A1 HEMK1 HSD11B1 HSD11B2 HSD17B1 HSD17B12 HSD17B2 HSD17B3 HSD17B7 HSD17B8 HSD3B1 HSD3B2 LCMT1 LCMT2 METTL2B METTL6 PRMT2
PRMT3 PRMT5 PRMT6 PRMT7 PRMT8 SRD5A1 SRD5A2 STS SULT1E1 SULT2A1 SULT2B1 UGT1A1 UGT1A10 UGT1A3 UGT1A4 UGT1A5 UGT1A6 UGT1A7 UGT1A8 UGT1A9 UGT2A1 UGT2A3 UGT2B10 UGT2B11 UGT2B15
UGT2B17 UGT2B28 UGT2B4 UGT2B7

Gene set: androgen and estrogen metabolism
